Organism: Homo sapiens
Source: Harmonizome dataset DISEASES Text-mining Gene-Disease Association Evidence Scores
Set type: disease
Association: gene-disease associations from automated text-mining of biomedical literature
Measurement: association by text-mining

Genes (171):
TRIM16, TSSK4, IVL, KRT10, DMKN, TP53, PCNA, TTC34, IKBKG, MSH2, NUCKS1, DESI2, ANKRD6, NKD2, FAT2, CELSR1, PRICKLE2, KRT4, FAT3, MTNR1A, DAAM2, EXOC2, RBP1, SPRR3, SPRR1B,
MLH1, PRICKLE1, NKD1, PIAS4, FAT4, LORICRIN, CDKN2A, ST3GAL1, S100A6, CELSR2, S100A7, DAAM1, KYNU, SLC25A16, CLEC2A, TRIM27, CTTN, ANGPTL2, MMP13, CST6, FOXO4, HRAS, RASA1, POLD1, ANXA11,
WNT5B, VANGL2, DVL3, VANGL1, FZD6, TRIM32, KERA, MMP19, DKK2, RBP2, MCM5, CELSR3, MMP9, TFDP3, PML, DSG3, DSG1, ARAF, DVL2, KRT17, PCSK6, ANXA6, FOXN1, EGFR, S100A4,
DSG2, GZMB, WNT11, RORA, SDC1, MTNR1B, FLG, ST6GAL1, KRT16, SLC7A5, MSH6, POLH, SFRP5, S100A2, NME4, NME3, CSTA, CD3D, CRABP2, EZR, REEP5, BAK1, DCD, FAT1, KRT15,
BAD, TDO2, EIF4EBP1, ROBO1, DVL1, YAP1, CD151, CST4, STAT2, CIB1, MMP2, CD68, SFRP4, SLC1A5, RARRES2, SIRT6, CD34, CASP3, S100A9, ANGPTL4, DKK3, ALK, MMP14, BANF1, CALB2,
MKI67, FEN1, AQP3, WIF1, SFRP2, CDH1, IFNA1, AKT1, CD4, KRT1, TCHH, HMGA1, FRZB, MCM2, NTSR1, ANXA5, TPM3, CARS1, LYZ, RAC3, ZHX2, KLF4, RAC1, RALA, SMAD2,
SORD, OSM, IFNA2, CYLD, DSP, STAT3, CSTB, RDX, RPS6, KRT5, MB, MSN, GAPDH, PI3, GP5, NME2, MMP10, B3GAT1, AREG, XPC, SMO

Gene list: skin squamous cell carcinoma
A skin carcinoma that has_material_basis_in squamous cells. (Human Disease Ontology, DOID_3151)
